Gene set: TG(18:0/22:5(7Z,10Z,13Z,16Z,19Z)/20:2n6)
Species: Homo sapiens
Database: Harmonizome dataset HMDB Metabolites of Enzymes
Link: http://www.hmdb.ca/metabolites/HMDB45411
Set type: metabolite
Association: protein-metabolite associations by manual literature curation
Measurement: association by literature curation

Genes (34):
APOA1, APOA4, APOA5, APOB, APOC3, APOE, CD36, CEL, CES1, CETP, CPT1A, CPT1B, CPT2, DGAT1, DGAT2, LIPA, LIPC, LIPE, LIPF, LIPG, LPL, MGLL, MOGAT1, MOGAT2, MOGAT3,
MTTP, P4HB, PLB1, PNLIP, PNLIPRP1, PNLIPRP2, PNPLA3, PNPLA4, SLC27A1
